Organism: Gallus gallus
Source: Gene Ontology annotations
Aspect: biological process
Evidence codes: IEA electronic annotation; ISS sequence or structural similarity

Genes annotated directly (1):
- PARK7 (Parkinsonism associated deglycase): involved in, IEA; ISS

Further genes annotated to more specific terms (1):
- CAT (catalase)

GO term: detoxification of hydrogen peroxide
Any process that reduces or removes the toxicity of hydrogen peroxide. These include transport of hydrogen peroxide away from sensitive areas and to compartments or complexes whose purpose is sequestration.
Identifier: GO:0061691
Parent terms: is a hydrogen peroxide metabolic process; is a detoxification of inorganic compound; part of response to hydrogen peroxide
Child terms with annotated genes: cellular detoxification of hydrogen peroxide (1)
